PTPRC
Homo sapiens, Harmonizome dataset KEA Substrates of Kinases

protein tyrosine phosphatase, receptor type, C. The protein encoded by this gene is a member of the protein tyrosine phosphatase (PTP) family. PTPs are known to be signaling molecules that regulate a variety of cellular processes including cell growth, differentiation, mitosis, and oncogenic transformation. This PTP contains an extracellular domain, a single transmembrane segment and two tandem intracytoplasmic catalytic domains, and thus is classified as a receptor type PTP. This PTP has been shown to be an essential regulator of T- and B-cell antigen receptor signaling. It functions through either direct interaction with components of the antigen receptor complexes, or by activating various Src family kinases required for the antigen receptor signaling. This PTP also suppresses JAK kinases, and thus functions as a regulator of cytokine receptor signaling. Alternatively spliced transcripts variants of this gene, which encode distinct isoforms, have been reported. [provided by RefSeq, Jun 2012] (NCBI Entrez Gene Database, 5788)

Link: http://www.ncbi.nlm.nih.gov/gene/5788
Set type: kinase
Association: substrate-kinase associations from low-throughput or high-throughput phosphoproteomics data
Measurement: association by data aggregation

Genes (3):
- LCK (LCK proto-oncogene, Src family tyrosine kinase)
- FYN (FYN proto-oncogene, Src family tyrosine kinase)
- SLK (STE20 like kinase)
